Organism: Homo sapiens
Source: ChEA3, GTEx co-expression library
Content: the 300 genes whose expression follows the factor's most closely across GTEx samples

Co-expressed genes (300):
PRAME, TRPC5OS, PASD1, MAGEB1, TAF7L, DCAF4L2, MAGEA4, MAGEC2, DCAF4L1, MAGEB2, TSPYL6, DAZL, CST9L, ACTL8, DEFB123, ESX1, CTCFL, MAGEC1, TOPAZ1, LUZP4, TFDP3, ANHX, FATE1, SSX3, MAGEB4,
SEPTIN14, ASZ1, ISYNA1, MAGEA3, SMC1B, SYCP3, FOXR2, RNF17, DEFB119, PPP4R3C, KIAA1210, MAGEB3, PRND, DCAF12L1, DMRTC2, RBMXL3, STK31, CCDC172, SYCP1, C18orf63, FMR1NB, RBM46, MEIOB, PIWIL2, MAGEA1,
MORC1, PRR23A, TDRD1, SPO11, MAGEB6, TRIM60, DPEP3, TEX101, ZCWPW1, EPPIN, GLUD2, TEX14, C5orf47, GSTM3, RTL9, TKTL1, MAGEA6, HORMAD1, MAJIN, DDX4, ZNF541, MEIOSIN, DMRTB1, TERB1, TDRG1,
OOSP2, SLC52A3, MOV10L1, TRIM71, CMTR1, C19orf84, SLC25A31, FKBP6, TDRD12, CHEK2P2, WFDC6, LINC01019, STAG3, REEP6, HORMAD2, EID3, PRDM9, ZNF560, TDRD5, RAD51AP2, PAGE1, MAGEB10, PAGE5, RBM44, LINC01206,
NR6A1, TSPY2, DDX43, TEX19, SAGE1, KDM5B, FOXR1, FBXO47, TEX30, SPATA22, RBMXL2, ASB9, TUBB4B, PRR23B, GGA1, KCTD19, DCAF8L1, HENMT1, CCNB3, LIN28B, IHO1, ANKRD31, PRRC2A, EXD1, HSF2BP,
KASH5, PSMA8, DNAJC5G, TOMM34, LINC01148, ADAD2, SYNGR4, ZPBP2, MAEL, KRABD1, KEL, LINC00837, PPM1G, SYCP2, LINC00564, MEX3B, KDM1A, MEIOC, CCDC158, WNK3, NUP188, RHOXF2, SCAND3, KIF24, REDIC1,
TCAM1P, WDR62, INCA1, PHF7, TESMIN, IFT122, NANOS2, KDM4D, VCX3A, SPDYA, SUPT5H, NUP210L, ZNF729, NAA11, HERC5, GDPD4, HSF5, MRGBP, SYCE1, NXF3, TKTL2, SAYSD1, SENP1, PIWIL1, BOLL,
STRN4, SRRM2-AS1, BAG6, IFI27L1, LINC00879, PRR19, DSCR8, C9orf43, COX8C, DNAH8, AURKC, SAP130, GPR137, SLC25A3P1, WDR87, TERB2, LINC01606, SHCBP1L, HDGFL1, LEF1-AS1, CCDC87, RAD9B, MAGEA11, ZNF473, NPAP1,
TBL2, DNAAF8, AGBL5, C2orf78, MAGEB16, ZPBP, YBX2, SYCE3, LINC01838, FAR2P1, REXO5, GLB1L, LDHAL6B, CCDC73, TUBA3C, SPINK2, CCDC157, LINC02901, SPATA33, CETN3, DPPA2, RPL39L, FBRS, TTC21A, SHOC1,
LINC01815, SPESP1, PNMA6E, SERPINA5, ATP8B5P, GTSF1, HMGN5, CCER1, C5orf58, MARCHF11, TUBA3D, LINC00661, RAD17, SLC9C2, LINC00567, TSPYL5, FAM225A, ADAM2, PFN4, LINC01015, COX6B2, FAM228A, BRD8, PKMYT1, SRRT,
FOXN4, BUD23, MAGEA10, STKLD1, DRC10, RNF32, TEX15, CATSPERE, LRRC36, SLC9B1, TMEM225B, RPL10L, PABPC3, LINC00905, DOT1L, FNDC11, TSGA10, SOX30, TGIF2LY, IQUB, CCDC42, FAM186B, FBXW5, SYCE2, USP29,
ACRBP, PRPS1L1, NUTM1, C16orf95, SLC6A16, REC114, ACR, PAGE2, KRT18P55, TSPY1, PCSK4, BTBD18, POM121L2, TMEM239, TDRD10, DRC7, LINC00654, DPY19L2P2, ROPN1, MROH2B, MARCHF10, DRC5, LRWD1, DEUP1, SPATA31D1

Transcription factor: DMRT1 (doublesex and mab-3 related transcription factor 1)
